CDC23 (Homo sapiens): relations recorded in curated interaction databases

CDC23 interacts with AIFM1 (BioGRID) [PMID 34079125]; AKAP1 (BioGRID) [PMID 34079125]; ANAPC1 (IntAct/DIP/BioGRID/HPRD) [PMID 10318877, 10500174, 10922056, 11076961, 16648845, 20360068 and 9 more]; ANAPC10 (IntAct/DIP/BioGRID/HPRD) [PMID 10318877, 10922056, 16648845, 20360068, 21186364, 22939629 and 8 more]; ANAPC11 (IntAct/DIP/BioGRID/HPRD) [PMID 10922056, 16648845, 24163370, 25043029, 26083744, 27120157 and 1 more]; ANAPC13 (IntAct/DIP/BioGRID) [PMID 20360068, 22939629, 25043029, 25416956, 26083744, 26496610 and 6 more]; ANAPC15 (IntAct/DIP/BioGRID) [PMID 23007861, 25043029, 26083744, 26496610, 27120157, 27509861 and 1 more]; ANAPC16 (IntAct/DIP/BioGRID) [PMID 20360068, 25043029, 26083744, 26344197, 26496610, 27120157 and 3 more]; ANAPC2 (IntAct/DIP/BioGRID/HPRD) [PMID 10318877, 10500174, 10922056, 12956947, 20360068, 21186364 and 9 more]; ANAPC4 (IntAct/DIP/BioGRID/HPRD) [PMID 10318877, 10500174, 10922056, 12956947, 16648845, 20360068 and 14 more]; ANAPC5 (IntAct/DIP/BioGRID/HPRD) [PMID 10318877, 10500174, 10922056, 16648845, 20360068, 21186364 and 9 more]; ANAPC7 (IntAct/DIP/BioGRID/HPRD) [PMID 10318877, 10500174, 10922056, 16648845, 20360068, 21186364 and 9 more]; ANKFY1 (BioGRID) [PMID 34079125]; ANKRD11 (IntAct/BioGRID) [PMID 32296183]; ANO6 (IntAct/BioGRID) [PMID 28514442, 33961781]; AP2B1 (BioGRID) [PMID 34079125]; APC2 (HPRD) [PMID 16648845]; APOL1 (IntAct/BioGRID) [PMID 25416956]; ATRIP (IntAct/BioGRID) [PMID 25416956]; ATXN1 (IntAct) [PMID 32814053]; ATXN10 (IntAct) [PMID 32814053]; AURKA (BioGRID) [PMID 32989298]; BACE2 (BioGRID) [PMID 33961781]; BAG6 (IntAct) [PMID 32814053]; BCAS3 (IntAct/BioGRID) [PMID 25416956].
CDC23 interacts with BCAS4 (BioGRID) [PMID 25416956]; BEGAIN (IntAct/BioGRID) [PMID 32296183]; BLK (IntAct/BioGRID) [PMID 32707033]; BRD1 (BioGRID) [PMID 31753913]; BRD4 (BioGRID) [PMID 32416067]; BUB1B (IntAct/BioGRID) [PMID 20360068, 26496610, 27509861, 28404789, 32707033, 33961781 and 1 more]; BUB3 (IntAct/BioGRID) [PMID 20360068, 28514442, 33961781]; BYSL (IntAct/BioGRID) [PMID 25416956]; C16orf87 (IntAct/BioGRID) [PMID 28514442, 33961781]; C21orf91 (IntAct/BioGRID) [PMID 32296183]; CASP6 (IntAct) [PMID 32814053]; CBY2 (IntAct/BioGRID) [PMID 25416956]; CCDC125 (IntAct/BioGRID) [PMID 32296183]; CCDC24 (IntAct/BioGRID) [PMID 25416956]; CCDC33 (BioGRID) [PMID 32296183]; CCDC8 (BioGRID) [PMID 24711643]; CCNF (BioGRID) [PMID 33729478]; CDC16 (IntAct/DIP/BioGRID/HPRD) [PMID 10318877, 10500174, 10922056, 16648845, 20360068, 21186364 and 12 more]; CDC20 (IntAct/DIP/BioGRID) [PMID 18997788, 20360068, 23443559, 24464857, 25306918, 26496610 and 6 more]; CDC26 (IntAct/DIP/BioGRID/HPRD) [PMID 10922056, 16648845, 20360068, 25043029, 26083744, 26496610 and 4 more]; CDC27 (IntAct/DIP/BioGRID/HPRD) [PMID 10318877, 10500174, 10922056, 12956947, 14657031, 16364912 and 25 more]; CDC42 (IntAct) [PMID 21311754]; CDC5L (IntAct/BioGRID) [PMID 20467437]; CDT1 (BioGRID) [PMID 18162579]; CEP44 (IntAct/BioGRID) [PMID 25416956].
CDC23 interacts with CERCAM (IntAct/BioGRID) [PMID 32296183]; CFAP97 (IntAct/BioGRID) [PMID 26496610]; COIL (IntAct/BioGRID) [PMID 25416956]; COPS7A (IntAct/BioGRID) [PMID 26496610]; CRACR2A (IntAct/BioGRID) [PMID 25416956]; CRTC2 (IntAct/BioGRID) [PMID 32296183]; CRYAB (IntAct/BioGRID) [PMID 26186194, 28514442, 33961781]; CRYL1 (IntAct/BioGRID) [PMID 28514442]; CSNK1D (BioGRID) [PMID 36736316]; CSNK1E (BioGRID) [PMID 36736316]; CTBP1 (IntAct/BioGRID) [PMID 24722188]; CTBP2 (BioGRID) [PMID 30585266]; CUL4A (BioGRID) [PMID 30945288]; CUL9 (BioGRID) [PMID 33705438]; CYB5R2 (IntAct/BioGRID) [PMID 25416956]; D2HGDH (BioGRID) [PMID 33961781]; DCLK1 (IntAct/BioGRID) [PMID 32296183]; DEPDC1B (BioGRID) [PMID 25458010, 35271311]; DISC1 (IntAct/BioGRID) [PMID 32296183]; DLX6-AS1 (BioGRID) [PMID 25416956]; DMWD (IntAct) [PMID 32814053]; DNAJB6 (IntAct) [PMID 32814053]; DPYSL2 (BioGRID) [PMID 35271311]; DYRK1A (BioGRID) [PMID 31024071]; E2F1 (BIND) [PMID 12808131].
CDC23 interacts with EDRF1 (IntAct/BioGRID) [PMID 26496610]; EIF5A2 (IntAct/BioGRID) [PMID 25416956]; ELAVL1 (BioGRID) [PMID 19322201]; EMILIN1 (BioGRID) [PMID 17609108]; ESR2 (BioGRID) [PMID 29509190]; FAM111A (IntAct/BioGRID) [PMID 26496610]; FAM9B (IntAct/BioGRID) [PMID 25416956]; FBL (IntAct/BioGRID) [PMID 26496610]; FBXO43 (BioGRID) [PMID 34595750]; FBXO5 (IntAct/DIP/BioGRID) [PMID 16921029, 23708001, 26083744, 26496610, 33961781, 35271311]; FHOD3 (BioGRID) [PMID 35271311]; FOXN1 (IntAct/BioGRID) [PMID 32296183]; FOXP3 (IntAct/BioGRID) [PMID 28514442]; FSBP (IntAct/BioGRID) [PMID 16189514, 25416956]; FZR1 (IntAct/DIP/BioGRID/HPRD) [PMID 10500174, 12956947, 20360068, 21186364, 23708001, 25043029 and 7 more]; GFAP (IntAct) [PMID 32814053]; GMNN (DIP) [PMID 23708001]; GORASP2 (IntAct/BioGRID) [PMID 25416956, 32296183]; GPR156 (IntAct/BioGRID) [PMID 28514442, 33961781]; GPR17 (BioGRID) [PMID 33961781]; GPRASP3 (IntAct/BioGRID) [PMID 32296183]; GRAP2 (IntAct/BioGRID) [PMID 26186194, 28514442, 33961781]; GTF2F2 (IntAct) [PMID 20195357]; GTPBP8 (IntAct/BioGRID) [PMID 32296183]; H2AC4 (BioGRID) [PMID 27248496, 33961781].
CDC23 interacts with H2AC8 (BioGRID) [PMID 27248496, 33961781]; H3C1 (IntAct/BioGRID) [PMID 29568061]; H3C10 (IntAct/BioGRID) [PMID 29568061]; H3C11 (IntAct/BioGRID) [PMID 29568061]; H3C12 (IntAct/BioGRID) [PMID 29568061]; H3C2 (IntAct/BioGRID) [PMID 29568061]; H3C3 (IntAct/BioGRID) [PMID 29568061]; H3C4 (IntAct/BioGRID) [PMID 29568061]; H3C6 (IntAct/BioGRID) [PMID 29568061]; H3C7 (IntAct/BioGRID) [PMID 29568061]; H3C8 (IntAct/BioGRID) [PMID 29568061]; H4C1 (BioGRID) [PMID 27248496, 30804502]; H4C11 (BioGRID) [PMID 27248496, 30804502]; H4C12 (BioGRID) [PMID 27248496, 30804502]; H4C13 (BioGRID) [PMID 27248496, 30804502]; H4C14 (BioGRID) [PMID 27248496, 30804502]; H4C15 (BioGRID) [PMID 27248496, 30804502]; H4C16 (BioGRID) [PMID 27248496, 30804502]; H4C2 (BioGRID) [PMID 27248496, 30804502]; H4C3 (BioGRID) [PMID 27248496, 30804502]; H4C4 (BioGRID) [PMID 27248496, 30804502]; H4C5 (BioGRID) [PMID 27248496, 30804502]; H4C6 (BioGRID) [PMID 27248496, 30804502]; H4C8 (BioGRID) [PMID 27248496, 30804502]; H4C9 (BioGRID) [PMID 27248496, 30804502].
CDC23 interacts with HDAC1 (BioGRID) [PMID 34709266]; HDAC2 (BioGRID) [PMID 30737378]; HECW2 (BioGRID) [PMID 24163370]; HEMK1 (IntAct/BioGRID) [PMID 25416956]; HNF4A (BIND) [PMID 14988562]; IHO1 (IntAct/BioGRID) [PMID 25416956, 32296183]; INCA1 (IntAct/BioGRID) [PMID 25416956]; INO80E (IntAct/BioGRID) [PMID 32296183]; INPP5J (IntAct/BioGRID) [PMID 25416956]; JPH3 (IntAct) [PMID 32814053]; KCTD6 (IntAct/BioGRID) [PMID 25416956, 32296183]; KDM1A (IntAct/BioGRID) [PMID 23455924, 34709266]; KIF14 (BioGRID) [PMID 31586073]; KIF18A (BioGRID) [PMID 35271311]; KIF1B (IntAct) [PMID 32814053]; KIF2B (IntAct/BioGRID) [PMID 28514442, 33961781]; KLF11 (IntAct) [PMID 32814053]; KLHL7 (BioGRID) [PMID 35271311]; KRT36 (IntAct/BioGRID) [PMID 32296183]; LAMP2 (IntAct) [PMID 32814053]; LAMTOR2 (BioGRID) [PMID 33961781]; LATS2 (BioGRID) [PMID 29183995]; LHX3 (IntAct/BioGRID) [PMID 32296183]; LMBR1L (BioGRID) [PMID 31073040]; LRRK2 (IntAct) [PMID 31046837].
CDC23 interacts with LZTS1 (IntAct/BioGRID) [PMID 32296183]; LZTS2 (IntAct/BioGRID) [PMID 25416956]; MAD2L1 (IntAct/BioGRID) [PMID 20360068, 27509861, 33961781]; MAGED1 (IntAct/BioGRID) [PMID 32296183]; MAGIX (IntAct/BioGRID) [PMID 26186194, 28514442, 33961781]; MAPK3 (IntAct/BioGRID) [PMID 24722188]; MDC1 (BioGRID) [PMID 22990118]; MED19 (IntAct) [PMID 15175163]; MEN1 (BioGRID) [PMID 23508102]; MKI67 (IntAct/BioGRID) [PMID 26949251]; MTCH1 (BioGRID) [PMID 32877691]; NAB2 (IntAct/BioGRID) [PMID 32296183]; NAP1L1 (BioGRID) [PMID 26344197]; NAP1L4 (BioGRID) [PMID 26344197]; NCAPH2 (IntAct/BioGRID) [PMID 28514442]; NEK2 (IntAct/BioGRID) [PMID 26496610, 29863498, 35271311, 36736316]; NOTCH1 (IntAct/BioGRID) [PMID 23022380]; NRBF2 (IntAct/BioGRID) [PMID 32296183]; NUP54 (IntAct/BioGRID) [PMID 32296183]; NXF1 (BioGRID) [PMID 22658674]; OCIAD1 (BioGRID) [PMID 33961781]; OPTN (IntAct/BioGRID) [PMID 21516116, 25416956, 25910212]; OSBPL5 (IntAct/BioGRID) [PMID 26496610]; PARP4 (BioGRID) [PMID 35831314]; PAXIP1 (BioGRID) [PMID 22990118].
CDC23 interacts with PENK (IntAct/BioGRID) [PMID 26186194, 28514442, 33961781]; PEX3 (BioGRID) [PMID 34079125]; PFKFB4 (IntAct/BioGRID) [PMID 32296183]; PFN1 (BioGRID) [PMID 34079125]; PHB2 (BioGRID) [PMID 34079125]; PHF8 (BioGRID) [PMID 23979597]; PHYH (IntAct) [PMID 32814053]; PIH1D2 (IntAct/BioGRID) [PMID 32296183]; PIK3CA (IntAct) [PMID 34591642]; PLEKHA4 (BioGRID) [PMID 31091453]; PLEKHA5 (BioGRID) [PMID 35952650]; PNMA5 (IntAct/BioGRID) [PMID 25416956]; POU6F2 (IntAct/BioGRID) [PMID 32296183]; PRKN (BioGRID) [PMID 35509820]; PROSER3 (IntAct/BioGRID) [PMID 32296183]; PRPF31 (IntAct/BioGRID) [PMID 32296183]; PRPF40A (IntAct) [PMID 32814053]; PRPS1 (IntAct) [PMID 32814053]; PRR22 (BioGRID) [PMID 32296183]; PSMA1 (IntAct/BioGRID) [PMID 29568061]; PSMA5 (BioGRID) [PMID 34831298]; PTBP3 (IntAct) [PMID 22575643]; PXN (BioGRID) [PMID 34079125]; PYCR1 (BioGRID) [PMID 35271311]; PYCR2 (IntAct/BioGRID) [PMID 26496610, 35271311].
CDC23 interacts with RAC1 (IntAct/BioGRID) [PMID 25416956]; RAD54B (IntAct/BioGRID/HPRD) [PMID 16189514, 25416956]; RBM15B (IntAct/BioGRID) [PMID 25416956]; RBP3 (IntAct/BioGRID) [PMID 32296183]; RBPMS (IntAct/BioGRID/HPRD) [PMID 16189514, 25416956]; RCOR1 (BioGRID) [PMID 34709266]; RECQL4 (BioGRID) [PMID 29229926]; REPIN1 (IntAct/BioGRID) [PMID 26496610]; RPP38 (IntAct/BioGRID) [PMID 26496610]; RRM2 (BioGRID) [PMID 33961781]; RSL24D1 (IntAct/BioGRID) [PMID 25416956]; RUNX1T1 (IntAct/BioGRID) [PMID 32296183]; SCGN (IntAct/BioGRID) [PMID 26186194, 28514442, 33961781]; SH3KBP1 (BioGRID) [PMID 19531213]; SIAH1 (IntAct/BioGRID) [PMID 25416956]; SIRT6 (BioGRID) [PMID 34244565]; SKP1 (BioGRID) [PMID 33961781]; SLC39A9 (IntAct/BioGRID) [PMID 28514442, 33961781]; SLC52A2 (IntAct/BioGRID) [PMID 25416956]; SMARCAD1 (BioGRID) [PMID 21549307]; SMARCB1 (IntAct/BioGRID) [PMID 27229929]; SMUG1 (IntAct/BioGRID) [PMID 26871637]; SNAPC4 (BioGRID) [PMID 33961781]; SNW1 (IntAct/BioGRID) [PMID 20467437]; SOCS6 (BioGRID) [PMID 28883622].
CDC23 interacts with SORBS3 (IntAct/BioGRID) [PMID 32296183]; SOX2 (IntAct/BioGRID) [PMID 23667531]; SOX5 (IntAct/BioGRID) [PMID 25416956]; SP110 (BioGRID) [PMID 31753913]; SPAG8 (IntAct/BioGRID) [PMID 32296183]; SPRED1 (IntAct) [PMID 32814053]; SSX2IP (IntAct/BioGRID) [PMID 25416956]; STX2 (IntAct/BioGRID) [PMID 32296183]; SUV39H1 (IntAct/BioGRID) [PMID 23455924]; SWSAP1 (BioGRID) [PMID 33961781]; SYNE3 (BioGRID) [PMID 34079125]; TAF1 (BIND) [PMID 12808131]; TAF3 (BioGRID) [PMID 26344197]; TAF4 (BioGRID) [PMID 26344197]; TARDBP (IntAct) [PMID 32814053]; TEPSIN (IntAct/BioGRID) [PMID 32296183]; TNIP1 (IntAct/BioGRID) [PMID 32296183]; TNRC6A (BioGRID) [PMID 28813667]; TOMM20 (IntAct/BioGRID) [PMID 29568061]; TOR1A (IntAct) [PMID 32814053]; TP53BP1 (BioGRID) [PMID 22990118]; TRIM27 (IntAct/BioGRID) [PMID 21516116, 25416956]; TRIM28 (BioGRID) [PMID 29955894]; TRIM33 (BioGRID) [PMID 23160376, 31753913]; TRIM67 (BioGRID) [PMID 36215168].
CDC23 interacts with TSC22D4 (IntAct/BioGRID/HPRD) [PMID 16189514, 32296183]; TTLL1 (IntAct/BioGRID) [PMID 26186194, 28514442, 33961781]; TULP3 (BioGRID) [PMID 33187986]; UBE2S (IntAct/DIP/BioGRID) [PMID 23708001, 25306918, 25306923]; UBXN6 (BioGRID) [PMID 33961781]; URB1 (IntAct/BioGRID) [PMID 26496610]; USP22 (BioGRID) [PMID 27030811]; USP37 (BioGRID) [PMID 26299517]; USP54 (IntAct/BioGRID) [PMID 32296183]; VKORC1 (IntAct/BioGRID) [PMID 26496610]; VWA8 (IntAct/BioGRID) [PMID 26496610]; XPO1 (BioGRID) [PMID 26673895]; YEATS2 (IntAct/BioGRID) [PMID 26496610]; ZBTB48 (IntAct/BioGRID) [PMID 26496610]; ZFX (IntAct/BioGRID) [PMID 26496610]; ZMAT1 (BioGRID) [PMID 32296183]; ZNF408 (IntAct/BioGRID) [PMID 28514442]; ZRANB1 (BioGRID) [PMID 33853758].
CDC23 is in a complex with ANAPC1 (IntAct/CORUM) [PMID 9469815, 9695848, 10318877, 14681455, 15678131, 16364912 and 1 more]; ANAPC10 (IntAct/CORUM) [PMID 9695848, 10318877, 14681455, 15678131, 16364912, 16896351]; ANAPC11 (IntAct) [PMID 9695848, 14681455, 15678131, 16364912, 16896351]; ANAPC13 (IntAct) [PMID 9695848, 14681455, 15678131, 16364912, 16896351]; ANAPC15 (IntAct) [PMID 9695848, 14681455, 15678131, 16364912, 16896351]; ANAPC16 (IntAct) [PMID 9695848, 14681455, 15678131, 16364912, 16896351]; ANAPC2 (IntAct/CORUM) [PMID 9469815, 9695848, 10318877, 14681455, 15678131, 16364912 and 1 more]; ANAPC4 (IntAct/CORUM) [PMID 9469815, 9695848, 10318877, 14681455, 15678131, 16364912 and 1 more]; ANAPC5 (IntAct/CORUM) [PMID 9469815, 9695848, 10318877, 14681455, 15678131, 16364912 and 1 more]; ANAPC7 (IntAct/CORUM) [PMID 9469815, 9695848, 10318877, 14681455, 15678131, 16364912 and 1 more]; CDC16 (IntAct/CORUM) [PMID 9469815, 9695848, 10318877, 14681455, 15678131, 16364912 and 1 more]; CDC26 (IntAct) [PMID 9695848, 14681455, 15678131, 16364912, 16896351]; CDC27 (IntAct/CORUM) [PMID 9469815, 9695848, 10318877, 14681455, 15678131, 16364912 and 1 more].